# Tooth, Supernumerary

Organism: Homo sapiens
Source: Enrichr library DisGeNET
Set type: genes associated with a disease
Resource: https://www.disgenet.org

Genes (12):
- ADAMTS3 (ADAM metallopeptidase with thrombospondin type 1 motif 3)
- BCOR (BCL6 corepressor)
- C2CD3 (C2 domain containing 3 centriole elongation regulator)
- CCBE1 (collagen and calcium binding EGF domains 1)
- FAT4 (FAT atypical cadherin 4)
- NHS (NHS actin remodeling regulator)
- OFD1 (OFD1 centriole and centriolar satellite protein)
- PIGL (phosphatidylinositol glycan anchor biosynthesis class L)
- RECQL4 (RecQ like helicase 4)
- RPS23 (ribosomal protein S23)
- RUNX2 (RUNX family transcription factor 2)
- TRPS1 (transcriptional repressor GATA binding 1)
